Organism: Homo sapiens
Source: Harmonizome dataset Reactome Pathways 2024
Set type: pathway
Association: protein-pathway associations from curated pathways
Measurement: association by literature curation

Genes (26):
PORCN SNX3 TMED5 VPS26A VPS29 VPS35 WLS WNT1 WNT10A WNT10B WNT11 WNT16 WNT2 WNT2B WNT3 WNT3A WNT4 WNT5A WNT5B WNT6 WNT7A WNT7B WNT8A WNT8B WNT9A
WNT9B

Gene list: WNT ligand biogenesis and trafficking
Link: https://reactome.org/PathwayBrowser/#/R-HSA-3238698
